Gene list: methyl cellosolve
Species: Homo sapiens
Database: Harmonizome dataset CTD Gene-Chemical Interactions
Link: http://ctdbase.org/detail.go?type=chem&acc=C005219
Set type: chemical
Association: gene-chemical associations by manual literature curation
Measurement: association by literature curation

Genes (13):
- SRC (SRC proto-oncogene, non-receptor tyrosine kinase)
- PRKCG (protein kinase C gamma)
- MYLK (myosin light chain kinase)
- SCARB1 (scavenger receptor class B member 1)
- CTTN (cortactin)
- CYP11A1 (cytochrome P450 family 11 subfamily A member 1)
- PRL (prolactin)
- PRKCZ (protein kinase C zeta)
- STAR (steroidogenic acute regulatory protein)
- AKAP11 (A-kinase anchoring protein 11)
- HSP90B1 (heat shock protein 90 beta family member 1)
- PRKD1 (protein kinase D1)
- CASP3 (caspase 3)
